GO term: jasmonoyl-L-amino acid ligase activity
Species: Arabidopsis thaliana
Database: Gene Ontology annotations
Description: Catalysis of the reaction: a jasmonate + an L-alpha-amino acid + ATP = a jasmonyl-L-amino acid + AMP + diphosphate + H+. In Arabidopsis, isoleucine is the principal amino acid that conjugates with JA to form JA (JA-Ile). Other amino acid can be conjugated with JA such as valine, leucine, and phenylalanine.
Identifier: GO:0080123
Synonyms: ja-amino synthetase activity; jasmonate-amido synthetase activity; jasmonate-amino acid conjugate synthetase activity; jasmonate-amino acid synthetase activity; jasmonate-amino synthetase activity; jasmonate:amino acid synthetase activity
Parent terms: is a acid-amino acid ligase activity
Aspect: molecular function
Evidence codes: EXP inferred from experiment; IDA direct assay; IEA electronic annotation

Genes annotated directly (1):
- JAR1 (Auxin-responsive GH3 family protein): enables, IDA PMID:15258265; EXP PMID:18247047; IDA PMID:22628555; IEA
